T cell homeostasis
Canis lupus familiaris, Gene Ontology annotations

The process of regulating the proliferation and elimination of T cells such that the total number of T cells within a whole or part of an organism is stable over time in the absence of an outside stimulus.

Identifier: GO:0043029
Synonyms: T lymphocyte homeostasis; T-cell homeostasis; T-lymphocyte homeostasis
Parent terms: is a lymphocyte homeostasis
Child terms with annotated genes: activation-induced cell death of T cells (2)
Aspect: biological process
Evidence codes: IEA electronic annotation

Genes annotated directly: involved in, IEA (6):
FADD, FOXN1, GPR15LG, PPP2CA, PPP2R3C, SIT1

Further genes annotated to more specific terms (2):
- FAS (Fas cell surface death receptor)
- SIVA1 (SIVA1 apoptosis inducing factor)
